Rib Fractures
Homo sapiens, Rat Genome Database disease ontology annotations

Fractures of any of the RIBS.

Identifier: DOID:9008717
Synonyms: Rib Fracture
Parent terms: is a Thoracic Injuries; is a Bone Fractures
Evidence codes: ISO sequence orthology

Genes annotated directly (1):
- NGF (nerve growth factor): ISO PMID:9798454
